OPHTHALMOPLEGIA, EXTERNAL, WITH RIB AND VERTEBRAL ANOMALIES
Rattus norvegicus, Rat Genome Database disease ontology annotations

This disease is characterized by congenital nonprogressive external ophthalmoplegia and ptosis, with torticollis and scoliosis developing during childhood. In addition, patients exhibit hypoplastic or missing ribs with fusion anomalies

Identifier: DOID:9003625
Synonyms: EORVA; external ophthalmoplegia with rib and vertebral anomalies; MYF5-RELATED CONDITION
Parent terms: is a ophthalmoplegia; is a Musculoskeletal Abnormalities
Evidence codes: ISO sequence orthology

Genes annotated directly (1):
- Myf5 (myogenic factor 5): ISO from OMIM; ISO from ClinVar PMID:25741868
